Organism: Homo sapiens
Source: miEAA, miRWalk GO mature

microRNAs (12):
- hsa-miR-424-5p
- hsa-miR-335-5p
- hsa-miR-133b
- hsa-miR-93-5p
- hsa-miR-16-5p
- hsa-miR-10a-5p
- hsa-miR-26b-5p
- hsa-miR-181b-5p
- hsa-miR-124-3p
- hsa-miR-744-5p
- hsa-miR-34a-5p
- hsa-miR-296-3p

microRNA set: GO0090080 positive regulation of mapkkk cascade by fibroblast growth factor receptor signaling pathway
